PAMR1 (Homo sapiens): relations recorded in curated interaction databases

PAMR1 interacts with SNX1 (BioGRID) [PMID 33961781]; SUCLG2 (IntAct/BioGRID) [PMID 30021884].